Thyroid Hyalinizing Trabecular Adenoma
Homo sapiens, DisGeNET, all sources

UMLS: C1336751
Class: Neoplastic Process

Score below 0.1, mostly text-mined (6):
- PAX8 (paired box 8)
- GLIS3 (GLIS family zinc finger 3)
- MKI67 (marker of proliferation Ki-67)
- RET (ret proto-oncogene)
- MIB1 (MIB E3 ubiquitin protein ligase 1)
- GLIS1 (GLIS family zinc finger 1)
